Organism: Schizosaccharomyces pombe
Source: PomBase single-locus phenotype annotations

Genes whose perturbation gives this phenotype (1):
- mid1 (anillin-related medial ring protein Mid1): mid1-9A (amino_acid_mutation, Not assayed or wild type, microscopy) PMID:30853434

Phenotype: increased protein localization to medial cortex during mitotic telophase
A cell phenotype in which the localization of a protein to the medial cortex is increased during mitotic telophase.
Identifier: FYPO:0006853
Synonyms: increased protein localisation to medial cortex during mitotic telophase; increased protein localization to medial ring during mitotic telophase
Parent terms: is a increased protein localization to medial cortex during vegetative growth
